Organism: Mus musculus
Source: Alliance of Genome Resources disease annotations
Evidence codes: IEA electronic annotation; TAS traceable author statement

Associated genes (1):
- Ftsj1 (FtsJ RNA 2'-O-methyltransferase 1): implicated via orthology, IEA based on FTSJ1 (Hsa), Trm7-32 (Dme), Trm7-34 (Dme) | implicated, TAS (Ftsj1<tm1Tomik>) PMID:33771871

Disease: non-syndromic X-linked intellectual disability 9
A non-syndromic X-linked intellectual disability characterized by nonprogressive intellectual disability that has material basis in hemizygous mutation in the FTSJ1 gene on chromosome Xp11.23.
Identifier: DOID:0112034
Synonyms: FTSJ1-RELATED CONDITION; FTSJ1-RELATED DISORDERS; INTELLECTUAL DISABILITY, X-LINKED 9; MRX44; MRX9; XLID9
Parent terms: is a non-syndromic X-linked intellectual disability; is a X-linked recessive disease
